Organism: Homo sapiens
Source: DIANA-TarBase v9

Targets supported by CLASH (2):
ECSIT LDHB

Targets supported by HITS-CLIP (55):
ABHD17C, ACACA, ADSS2, ANKRD10, ANKRD26, BLVRA, CEL, CHST3, CLTC, CNOT1, COX7A2, CPA1, CRY2, CYCS, DDX6, DHX40, DOCK1, ERC1, ETNK1, FADS1, FAM222B, FBXL19, FGFR1, FOXJ3, JADE2,
KCNK17, KIF13A, LARP1, LTA4H, MAP1B, MSL2, MTCH2, NFE2L2, NUP153, PAXBP1, PFDN5, PHGDH, PRPS2, PSAT1, PXK, RB1CC1, RPS5, SH3GL1, SPRYD3, STK24, STRBP, TMX2-CTNND1, TNIP1, TNS1, USP46,
XPO7, YWHAG, ZBTB7A, ZFAND5, ZFP36L2

Targets supported by HITS-CLIP, PAR-CLIP (3):
- CTNND1 (catenin delta 1)
- PSME4 (proteasome activator subunit 4)
- TMEM87A (transmembrane protein 87A)

Targets supported by PAR-CLIP (141):
ACBD3, ADAMTS7, ADNP, AGO1, AHSA1, AK3, AKAP8L, ANKHD1-EIF4EBP3, ARAF, ARF6, ARHGEF2, ATP5F1B, ATP6V0E1, BCCIP, BLOC1S6, BRI3, BTG2, BUB3, CAMK4, CCND2, CELF1, CHD9, CHMP1B, CHURC1, CLOCK,
CPEB3, CRK, CSDE1, DCUN1D1, DEGS1, DIAPH2, DIS3, DSEL, EIF2B3, EIF3M, EMSY, ERI1, FAM111B, FBXW7, FLOT1, FOXP2, GCNT2, GID4, GOSR1, GPR137B, GRPEL2, GTPBP3, GTSE1, H2BC21, H4C11,
HASPIN, HECTD1, HNRNPL, HSP90B1, HSPA2, IGF1R, INPP4A, INTS6, KIF2C, KMT2D, LAMC1, LCOR, LGR4, LNPEP, MAFK, MARCHF9, MCM4, MDM2, MECP2, MED28, MKNK2, MOSMO, MTRR, MYL12A, NDUFB11,
NOTCH4, NSD2, NUFIP2, OXR1, PACSIN2, PARD6B, PARP6, PATL1, PCNX3, PDZD8, PHC3, PIK3CA, PIP4K2A, PIP4P1, POGZ, PRDM2, PRDX1, PRPF8, PRR3, PTCD3, PTK2B, QKI, QSER1, RAB11FIP5, RAB8B,
RBM47, RGS3, RICTOR, RND2, RNF14, ROMO1, RTN4, SATB2, SCAF11, SEC24A, SFXN5, SLC4A8, SMARCD2, SMG1, SNRNP70, SPCS3, SSC4D, STAU2, STX6, SUGT1, SYNE1, TAOK3, TMBIM1, TMED2, TMEM170A,
TMPO, TNFAIP3, TNRC6A, UVRAG, VASP, WAC, WDR45B, XPOT, YWHAE, ZBTB38, ZC3H12C, ZNF281, ZNF506, ZNF616, ZNF662, ZNF850

Targets supported by qCLASH (3):
BTBD1 NOP56 PTCH2

microRNA: hsa-miR-186-3p
